Organism: Homo sapiens
Source: ChEA3 tissue library, lung
Content: genes co-expressed with the factor in samples of this tissue

Co-expressed genes (300):
ACBD7, ZNF556, ZNF850, ZNF793, C5AR2, PEX26, TCF23, SLC35E3, ZNF562, ZNF844, LRRC57, PKD1L2, ZNF667, RP11-307A17.2, ZNF891, CYB5R5, RPS6KA5, TCEANC2, ZNF788P, ZNF431, C15orf40, ZNF445, CA5A, FEM1A, GRAMD4P3,
NANOG, MPV17L, DISP2, NIBAN3, ACOT11, ZNF506, KIF6, HINFP, RGMA, ZNF519, KCNB1, TBC1D32, ZNF347, TRIM73, MCF2L2, C4orf36, INO80C, ZNF674, CRYBB2P1, CCDC122, METTL21A, TAF8, KIR3DX1, SLC24A4, EFCAB12,
HEMK1, CCDC90B, ALG11, AGO3, MGAT4C, MTO1, PCDHA4, SFXN2, CACNG8, ZNF382, ZNF383, RP11-10O17.1, YIPF4, RP11-192H23.4, WDPCP, CCDC30, CCDC125, XPNPEP3, EYS, RP1L1, ZNF200, SLC28A2, ZNF264, FAM221A, LCLAT1,
C2CD3, CATSPERG, GPALPP1, RP11-566K19.12, ZKSCAN3, RAD51D, HERC2P8, MRPS17P1, TMEM212, ABRAXAS1, MTRFR, ASB3, CHST12, ORAI2, ZNF426, GSTO2, MED9, DPY19L2P2, HERC2P5, SULT1B1, UNC80, TMEM182, SHISA9, MMS22L, ZNF670-ZNF695,
IRGQ, ZBTB8B, ORC4, ADAMTSL3, CYSLTR1, MYLK3, WTIP, HELB, C3orf70, TTC7B, PACRGL, NPFFR1, FAM228B, PGM5P2, ZC3H11D, L2HGDH, ADCY2, KIAA1328, ZNF814, NKAP, HAMP, AL023806.1, TRUB2, CTC-281F24.3, ZNF99,
KPNA5, RILPL1, ZSCAN30, GADL1, ASPA, TSSC2, SLC4A8, RASEF, CEP43, RP11-74M13.4, RDH16, HTN1, ZNF471, LRRTM4, GPR137C, FTO, SPATA6L, CFAP69, CNKSR3, TBC1D8B, POTEC, A1BG, CYP3A5, XKR9, ZNF713,
GYG2P1, FGF13, TYRO3, TMEM45A, MIPOL1, SLC38A9, ATXN3, RP1-76C18.1, ATP6V0A2, XKR4, RP11-308D16.2, PDE6A, OPHN1, GSG1, LDHAL6CP, FSIP2, AC008565.1, FAM241A, RP11-586D19.1, ERVW-1, BLOC1S6, FAM47E, ACSM2B, AC008072.1, SRD5A1,
ATP9B, CFAP54, INTU, KLHL33, ALG9, FRRS1L, BBS5, CHRNA7, GNRHR2, ZNF527, SERPINA10, GFOD2, ACSM2A, FBXO48, SLC25A16, RP11-153M7.3, REXO1L1P, PDE12, MYO15A, KIAA2012, SCAND2P, DACT3, C4BPB, ZNF493, NOS1,
EFCAB3, GLIPR1L2, NOPCHAP1, SCD5, UNC13C, CLN5, FRK, RP11-536C10.3, ZNF37BP, PAAF1, STK33, CCDC169, CFAP92, OR4A14P, RP5-1000K24.2, RPAP2, CES3, CATSPER2, SPRYD4, GOLGA8R, CECR7, C2orf81, GK5, CCDC150, TCTN1,
APOL4, ANKRD30B, CYB5R4, NEDD4, SHC4, LYRM7, MAB21L3, ZNF765, OPRM1, NXNL2, ABCC9, UTS2B, SPIB, ATP10B, NEGR1, SPINK9, CT476828.20, MYORG, ABCA9, UGT8, OR7D2, ZNF785, RASGRP3, PARP15, ACSF3,
TCAF2, MROH7, ODF2L, LINC02898, AP1M1, KCNK6, IGFL4, GRIN2B, GTF2IP13, ZBTB8A, EPPIN, AP002962.1, MORC4, PLEKHD1, ASTN2, ZNF587, HTRA4, CYP46A1, GALR1, RNFT2, C12orf60, GOSR1, SCART1, PPIP5K2, FBXO15,
CCDC144A, STK3, DUX4L26, TSLIG3C, ZNF225, SSTR2, ZFP14, IGHVII-30-43, SLCO1A2, GABRG3, CYB561A3, AACS, DYNAP, GABPB2, RILPL2, ZNF665, RP11-9J18.1, PCSK7, SPTLC3, GEMIN6, DCDC1, B4GALNT2, SLC27A5, MAPKAPK5, SLC25A45

Transcription factor: ZNF8 (zinc finger protein 8)
